Organism: Arabidopsis thaliana
Source: Gene Ontology annotations
Aspect: molecular function
Evidence codes: IBA biological aspect of ancestor; IDA direct assay

Genes annotated directly (3):
- AT1G09320 (agenet domain-containing protein): enables, IDA PMID:30382101
- EDM2 (ENHANCED DOWNY MILDEW 2): enables, IDA PMID:25763495; IBA
- VEL1 (vernalization5/VIN3-like protein): enables, IDA PMID:20837520

GO term: histone H3K9me2/3 reader activity
A histone reader that recognizes a histone H3 trimethylated at lysine 9. In some organisms, there is only H3K9me2, not H3K9me3, but this modification is recognized by homologous readers.
Identifier: GO:0062072
Parent terms: is a histone H3 reader activity
